# Gpr17

Organism: Mus musculus
Source: miEAA, miRTarBase mature

microRNAs (4):
- mmu-miR-7b-5p
- mmu-miR-181a-5p
- mmu-miR-425-5p
- mmu-miR-149-5p
